MP:0010954 abnormal cellular respiration
Mus musculus, Enrichr library MGI Mammalian Phenotype 2017

Set type: genes associated with a phenotype

Genes (26):
- Ucp3 (uncoupling protein 3 (mitochondrial, proton carrier))
- mt-Nd2 (NADH dehydrogenase 2, mitochondrial)
- Sirt1 (sirtuin 1)
- Cers6 (ceramide synthase 6)
- Ucp2 (uncoupling protein 2 (mitochondrial, proton carrier))
- Dnm1l (dynamin 1-like)
- Bcs1l (BCS1 homolog, ubiquinol-cytochrome c reductase complex chaperone)
- Cavin3 (caveolae associated 3)
- Sirt3 (sirtuin 3)
- Park7 (Parkinson disease (autosomal recessive, early onset) 7)
- Aldh2 (aldehyde dehydrogenase 2, mitochondrial)
- Them5 (thioesterase superfamily member 5)
- Bscl2 (BSCL2 lipid droplet biogenesis associated, seipin)
- Hspb8 (heat shock protein family B (small) member 8)
- Clpp (caseinolytic mitochondrial matrix peptidase proteolytic subunit)
- Dusp1 (dual specificity phosphatase 1)
- Hspb2 (heat shock protein family B (small) member 2)
- Cox7a1 (cytochrome c oxidase subunit 7A1)
- Acadvl (acyl-Coenzyme A dehydrogenase, very long chain)
- Cav1 (caveolin 1, caveolae protein)
- Ckm (creatine kinase, muscle)
- mt-Nd6 (NADH dehydrogenase 6, mitochondrial)
- Txnip (thioredoxin interacting protein)
- Il2 (interleukin 2)
- Ppargc1a (peroxisome proliferative activated receptor, gamma, coactivator 1 alpha)
- Pink1 (PTEN induced putative kinase 1)
